# spermatogenic failure 63

Organism: Homo sapiens
Source: Alliance of Genome Resources disease annotations
Evidence codes: IAGP association of genotype and phenotype

A spermatogenic failure characterized by male infertility due to severe oligozoospermia with markedly reduced progressive sperm motility that has material basis in homozygous or compound heterozygous mutation in the RPL10L gene on chromosome 14q21.2.

Associated genes (1):
- RPL10L (ribosomal protein L10 like): implicated, IAGP

Identifier: DOID:0112356
Synonyms: SPGF63
Parent terms: is a autosomal recessive disease; is a spermatogenic failure
